Astrocyte, Brain, Glioblastoma
Mus musculus, CellMarker 2.0

Cell Ontology: CL:0000127
Papers: Characterization and oncolytic virus targeting of FAP-expressing tumor-associated pericytes in glioblastoma. Acta neuropathologica communications 2020 (PMID 33308315)
Tissue: Brain
Condition: Glioblastoma

Marker genes (1):
- Gfap (glial fibrillary acidic protein): experiment (PMID 33308315)
